# Benign Endometrial Hyperplasia

Organism: Homo sapiens
Source: Harmonizome dataset DisGeNET Gene-Disease Associations
Set type: disease
Association: gene-disease associations curated from genetic association studies
Measurement: genetic association by data aggregation from genome-wide association and other genetic association studies

Genes (8):
- MLH1 (mutL homolog 1)
- DFFB (DNA fragmentation factor subunit beta)
- DFFA (DNA fragmentation factor subunit alpha)
- PKM (pyruvate kinase M1/2)
- PTEN (phosphatase and tensin homolog)
- MSH2 (mutS homolog 2)
- AVPR2 (arginine vasopressin receptor 2)
- KRAS (KRas proto-oncogene, GTPase)

Link: https://www.disgenet.org/browser/0/1/0/C2712711
